Disease: primary localized cutaneous amyloidosis 2
Species: Rattus norvegicus
Database: Alliance of Genome Resources disease annotations
Description: A primary cutaneous amyloidosis that has material basis in heterozygous mutation in the IL31RA gene on chromosome 5q11.
Identifier: DOID:0080931
Synonyms: IL31RA-RELATED CONDITION; PLCA2
Parent terms: is a primary cutaneous amyloidosis
Evidence codes: IEA electronic annotation

Associated genes (1):
- Il31ra (interleukin 31 receptor A): implicated via orthology, IEA based on IL31RA (Hsa)
